Organism: Arabidopsis thaliana
Source: Gene Ontology annotations
Aspect: molecular function
Evidence codes: EXP inferred from experiment; IDA direct assay; IEA electronic annotation

Genes annotated directly (6):
- UGT71C1 (UDP-glucosyl transferase 71C1): enables, EXP PMID:15352060; IEA
- UGT71C4 (UDP-glucosyl transferase 71C4): enables, EXP PMID:15352060; IEA
- UGT73B2 (UDP-glucosyltransferase 73B2): enables, IDA PMID:14697269
- UGT76E12 (UDP-glucosyl transferase 76E12): enables, EXP PMID:15352060; IEA
- UGT78D2 (UDP-glucosyl transferase 78D2): enables, EXP PMID:15352060; EXP PMID:15807784; EXP PMID:23549747; IEA
- UGT89B1 (UDP-glucosyl transferase 89B1): enables, EXP PMID:15352060; IEA

Genes annotated directly: enables, IEA (5):
UGT71B1 UGT71D1 UGT73B3 UGT73B4 UGT73B5

GO term: flavonol 3-O-glucosyltransferase activity
Catalysis of the reaction: UDP-glucose + a flavonol = UDP + a flavonol 3-O-D-glucoside.
Identifier: GO:0047893
Parent terms: is a UDP-glucosyltransferase activity
